microRNA set: mir-6646
Species: Gallus gallus
Database: miEAA, miRBase Family precursor

microRNAs (2):
gga-mir-6646-1 gga-mir-6646-2
